Intestinal hexose absorption
Rattus norvegicus, Reactome, Enrichment Map gene sets

Identifier: 10184857
Note: members projected from human orthologs

Genes (3):
- Slc2a2 (solute carrier family 2 member 2)
- Slc2a5 (solute carrier family 2 member 5)
- Slc5a1 (solute carrier family 5 member 1)
